# chitosan biosynthesis

Organism: Saccharomyces cerevisiae
Source: YeastCyc, ConsensusPathDB

Genes (2):
- CDA1 (chitin deacetylase CDA1)
- CDA2 (chitin deacetylase CDA2)
